Organism: Rattus norvegicus
Source: Gene Ontology annotations
Aspect: biological process
Evidence codes: IBA biological aspect of ancestor; IEA electronic annotation; ISO sequence orthology; ISS sequence or structural similarity

Genes annotated directly (10):
- Glb1 (galactosidase, beta 1): involved in, IEA; ISO
- Arsa (arylsulfatase A): involved in, ISO
- Hexa (hexosaminidase subunit alpha): acts upstream of or within, ISO | involved in, ISS; IBA; ISO
- Neu3 (neuraminidase 3): involved in, ISS; IBA; ISO
- Neu1 (neuraminidase 1): involved in, IBA
- Psap (prosaposin): involved in, ISO
- Hexb (hexosaminidase subunit beta): acts upstream of or within, ISO | involved in, ISS; IBA; IEA; ISO
- Neu4 (neuraminidase 4): involved in, IEA; ISO
- Neu2 (neuraminidase 2): involved in, ISS; IBA; ISO
- Gm2a: acts upstream of or within, ISO | involved in, IEA; IBA; ISO

GO term: ganglioside catabolic process
The chemical reactions and pathways resulting in the breakdown of ganglioside, a ceramide oligosaccharide carrying, in addition to other sugar residues, one or more sialic residues.
Identifier: GO:0006689
Synonyms: ganglioside breakdown; ganglioside catabolism; ganglioside degradation
Parent terms: is a ganglioside metabolic process; is a glycosphingolipid catabolic process; is a ceramide catabolic process
